GMP biosynthetic process
Sus scrofa, Gene Ontology annotations

The chemical reactions and pathways resulting in the formation of GMP, guanosine monophosphate.

Identifier: GO:0006177
Synonyms: GMP anabolism; GMP biosynthesis; GMP formation; GMP synthesis
Parent terms: is a purine ribonucleotide biosynthetic process; is a purine ribonucleoside monophosphate biosynthetic process; is a GMP metabolic process
Child terms with annotated genes: GMP salvage (4)
Aspect: biological process
Evidence codes: IBA biological aspect of ancestor; IEA electronic annotation

Genes annotated directly (1):
- GMPS (guanine monophosphate synthase): involved in, IEA; IBA

Genes annotated directly: involved in, IEA (6):
ADSL, ATIC, GART, IMPDH1, IMPDH2, PPAT

Further genes annotated to more specific terms (4):
ADA, ADK, APRT, HPRT1
